myelination
Homo sapiens, miEAA, miRPathDB GO Biological process mature

microRNAs (15):
hsa-miR-126-3p hsa-miR-130b-3p hsa-miR-146a-5p hsa-miR-19a-3p hsa-miR-200a-3p hsa-miR-200c-3p hsa-miR-205-5p hsa-miR-21-5p hsa-miR-29a-3p hsa-miR-422a hsa-miR-451a hsa-miR-494-3p hsa-miR-5701 hsa-miR-9-3p hsa-miR-9-5p
